Compound: NABUMETONE
Species: Homo sapiens
Database: Probes & Drugs

Targets (15):
- MAPT (microtubule associated protein tau): biochemical pActivity 4.45
- RORC (RAR related orphan receptor C): biochemical pActivity 4.9
- PTGS2 (prostaglandin-endoperoxide synthase 2): inhibitor; drug target
- SLC6A3 (solute carrier family 6 member 3): biochemical pActivity 5.11
- MAOA (monoamine oxidase A): cellular pActivity 6.0
- NPC1 (NPC intracellular cholesterol transporter 1): biochemical pActivity 5.55
- SLC6A2 (solute carrier family 6 member 2): biochemical pActivity 4.7; cellular pActivity 5.73
- CYP1A2 (cytochrome P450 family 1 subfamily A member 2): biochemical pActivity 6.4; cellular pActivity 5.3
- KDM4E (lysine demethylase 4E): biochemical pActivity 5.15
- TP53 (tumor protein p53): biochemical pActivity 4.8
- LMNA (lamin A/C): biochemical pActivity 6.25
- SMN1 (survival of motor neuron 1, telomeric): biochemical pActivity 4.93
- PTGS1 (prostaglandin-endoperoxide synthase 1): inhibitor
- CYP3A4 (cytochrome P450 family 3 subfamily A member 4): biochemical pActivity 4.9
- RAB9A (RAB9A, member RAS oncogene family): biochemical pActivity 5.55
